microRNA set: regulation of stress fiber assembly (GO:0051492)
Species: Mus musculus
Database: miEAA, GO Annotations indirect mature

microRNAs (56):
- mmu-miR-873a-5p
- mmu-miR-1a-3p
- mmu-miR-330-5p
- mmu-miR-5121
- mmu-miR-539-3p
- mmu-miR-362-3p
- mmu-miR-15a-5p
- mmu-miR-223-3p
- mmu-miR-466i-3p
- mmu-miR-381-3p
- mmu-miR-466k
- mmu-miR-669f-3p
- mmu-miR-466m-3p
- mmu-miR-3967
- mmu-miR-463-5p
- mmu-miR-466n-3p
- mmu-miR-329-3p
- mmu-miR-467f
- mmu-miR-466l-3p
- mmu-miR-669d-5p
- mmu-miR-466f-5p
- mmu-miR-200c-3p
- mmu-miR-466n-5p
- mmu-miR-126a-3p
- mmu-miR-3470b
- mmu-miR-324-3p
- mmu-miR-669e-3p
- mmu-miR-340-5p
- mmu-miR-466d-5p
- mmu-miR-301b-3p
- mmu-miR-124-3p
- mmu-miR-208a-5p
- mmu-miR-429-3p
- mmu-miR-466i-5p
- mmu-miR-466q
- mmu-miR-1896
- mmu-miR-133a-3p
- mmu-miR-679-5p
- mmu-miR-200b-3p
- mmu-miR-9-5p
- mmu-miR-129-1-3p
- mmu-miR-3105-3p
- mmu-miR-466f-3p
- mmu-miR-669n
- mmu-miR-466l-5p
- mmu-miR-129-2-3p
- mmu-miR-103-3p
- mmu-miR-425-5p
- mmu-miR-297a-5p
- mmu-let-7b-5p
- mmu-miR-669c-3p
- mmu-miR-466o-3p
- mmu-miR-3087-3p
- mmu-miR-452-5p
- mmu-miR-3095-5p
- mmu-miR-758-3p
